Organism: Rattus norvegicus
Source: Rat Genome Database disease ontology annotations
Evidence codes: ISO sequence orthology

Genes annotated directly (1):
- Plpbp (pyridoxal phosphate binding protein): ISO from OMIM; ISO from ClinVar PMID:16199547

Disease: early-onset vitamin B6-dependent epilepsy 1
A pyridoxine-dependent epilepsy that has material basis in homozygous or compound heterozygous mutation in the PLPBP gene on chromosome 8p11.23.
Identifier: DOID:0080769
Synonyms: EPEO1; EPILEPSY, EARLY-ONSET, 1, VITAMIN B6-DEPENDENT; EPVB6D; PDE-PLPBP; PLPBP-RELATED CONDITION
Parent terms: is a pyridoxine-dependent epilepsy
